# Activated hepatic stellate cell, Liver

Organism: Homo sapiens
Source: CellMarker 2.0
Tissue: Liver
Condition: normal

Marker genes (4):
- ACTA2 (actin alpha 2, smooth muscle): experiment (PMID 34861166)
- COL1A1 (collagen type I alpha 1 chain): experiment (PMID 34861166)
- COL1A2 (collagen type I alpha 2 chain): experiment (PMID 34861166)
- COL3A1 (collagen type III alpha 1 chain): experiment (PMID 34861166)

Papers: Development of human iPSC-derived quiescent hepatic stellate cell-like cells for drug discovery and in vitro disease modeling. Stem cell reports 2021 (PMID 34861166)
